negative regulation of programmed cell death
Dictyostelium discoideum, Gene Ontology annotations

Any process that stops, prevents, or reduces the frequency, rate or extent of programmed cell death, cell death resulting from activation of endogenous cellular processes.

Identifier: GO:0043069
Synonyms: down regulation of programmed cell death; down-regulation of programmed cell death; downregulation of programmed cell death
Parent terms: is a regulation of programmed cell death; is a negative regulation of cellular process
Regulates: negatively regulates programmed cell death
Aspect: biological process
Evidence codes: IMP mutant phenotype

Genes annotated directly (1):
- dimB (hypothetical protein): involved in, IMP PMID:16410410
